Transcription factor: ZBTB37 (zinc finger and BTB domain containing 37)
Species: Homo sapiens
Database: ChEA3 tissue library, skin
Content: genes co-expressed with the factor in samples of this tissue

Co-expressed genes (300):
TIGD1, SMG1P3, BRWD1, HERC1, VPS13C, ATM, SMG1P1, SMG1, MON2, B4GALNT2, BLTP1, NKTR, NOTCH2NLA, BIRC6, NAIP, SPG11, SMAD2, ERVW-1, SFMBT2, CLASP2, STARD9, HLA-DQA1, RALGAPA1, HELB, AKAP13,
DMXL1, CFLAR, UTRN, UNC80, ZNF280D, MPV17L, TEX9, FRYL, ABCA9, IL16, ELMO1, KMT2C, ABCA6, ANKRD36, FGF13, CCDC125, AGO3, UBN2, ZNF736, BAZ2B, ZNF471, THADA, REL, RP11-124L9.2, RP11-1023L17.1,
MARCHF1, ITPR2, PARP8, CEP350, GOLGA2P5, MDM4, ASH1L, CYB5R4, CLN5, LRBA, LNPEP, CENPC, ANKRD44, KMT2A, KCNB1, FNTA, NPIPB4, SZT2, MYCBP2, MACF1, DDX17, ZNF519, ZNF670-ZNF695, APOL4, IGFL4,
MKLN1, KANSL1L, CHD6, BTAF1, ALPK1, N4BP2L2, NOPCHAP1, ZNF460, UBR5, CEP192, NR2C2, POLR1HASP, SFT2D2, USP34, DDHD1, ZC3H6, ARID1B, ZNF445, CLEC2D, ALG10B, SSH2, DISC1, GADL1, CTD-2554C21.2, DENND4C,
BCL2, LDLRAD4, ZEB2, KLRD1, ZNF506, RABGAP1L, BRAF, NBPF19, HELZ, VPS13D, CCSER1, SYNE1, SYNE2, TAS2R30, ELK4, KIAA1328, C12orf76, SHPRH, ACOT11, TCAF2, VPS13B, PLCG2, CCDC144BP, MGA, SETX,
TRPM7, PTAR1, ZNF37BP, MYORG, SECISBP2, KYNU, PFN1P2, ATXN3, PCNX1, VPS13A, SMCHD1, SESN3, SCART1, TET2, AP000769.1, WDFY3, MYO9A, ZNF562, SCAF11, AC024560.3, ABCC9, TNRC6B, RP11-484L7.2, AKAP9, ASPA,
GPR155, RNF125, ATAD2B, PDSS1P1, NF1, ZNF621, KDM5A, ZNF207, RBM33, NFATC2, ATG2B, DOCK8, TAOK1, LRRK2, PHF14, RP11-848G14.5, EPC1, AL023806.1, STK33, ATF7IP, DMTF1, BPTF, MBD5, ANKRD12, TTC34,
FAM241A, RPS6KA5, SNX13, ARHGEF9, TTC7B, HECTD4, SMG1P2, KATNAL2, RESF1, MAPKAPK5, SMG1P5, MS4A6A, ATP10B, VCPIP1, LSAMP, FGD4, PHIP, ANGEL2, WTIP, CPLANE1, MED13, TARBP1, AVL9, MTRFR, NFX1,
RBM39, PIK3CG, ENTPD1, WASH5P, ADAM32, ELF2, CD84, SYNE3, HMBOX1, ZNF37A, ATP8A1, PUS7L, RPAP2, PLEKHA5, PHF3, PCDHA4, CCNL2P1, BOD1L1, LHFPL5, LYST, CCDC30, CHD2, CECR7, INTU, C4BPB,
CAPS2, ZNF638, DYRK1A, RICTOR, DOP1A, ANKHD1, RC3H1, AKAP19, ZNF704, ZNF780B, SHISA9, IKZF3, ZNF493, OPHN1, ANK2, NCKAP1L, FAM228B, SNX18P3, PTPRJ, ACSF3, BCAS3, SGK3, DENND11, ACSM2A, ITGA9,
CEP68, PRKCH, NFAT5, MEGF11, PIK3C3, ABCA5, MGAT4A, SYNRG, SLC2A5, RGPD5, EFHC1, CIITA, CYP3A5, RNF213, PTPRC, PARP15, PPIP5K2, HMCN1, GPATCH2L, SERPINA10, ZNF587, MYSM1, TPH2, TSHZ2, LPP,
ABCA10, ARHGEF6, WDR7, ERBB3, ZNF75BP, RSRP1, AHR, KDM3A, XRN1, CHST12, POU2F1, CARINH, ZNF26, OGT, SHROOM4, RIF1, SMAD4, PPP1R12B, DNHD1, MBNL1, POLR2J3, DOCK4, LRCH3, RBM5, AOPEP
